Organism: Homo sapiens
Source: Enrichr library Jensen DISEASES
Set type: genes associated with a disease
Resource: http://diseases.jensenlab.org/

Genes (16):
GPC4 FABP4 IGF2 GPC3 MCTS1 OSBPL11 OSBPL8 OSBPL2 BAMBI OSBPL7 CPXM1 GPC5 GPC1 GPC6 UXS1 OSBPL3

Gene set: Simpson-Golabi-Behmel syndrome
